# Crx (cone-rod homeobox)

Organism: Mus musculus
Source: TransmiR v3, ChIP-seq

Level 1: binding at a predicted promoter (27):
- mmu-mir-101c
- mmu-mir-12187
- mmu-mir-12206
- mmu-mir-124-1
- mmu-mir-124b
- mmu-mir-128-1
- mmu-mir-138-1
- mmu-mir-153
- mmu-mir-182
- mmu-mir-183
- mmu-mir-1894
- mmu-mir-191
- mmu-mir-3078
- mmu-mir-3084-2
- mmu-mir-350
- mmu-mir-3968
- mmu-mir-425
- mmu-mir-5113
- mmu-mir-5123
- mmu-mir-6909
- mmu-mir-6927
- mmu-mir-6953
- mmu-mir-7019
- mmu-mir-7055
- mmu-mir-7060
- mmu-mir-96
- mmu-mir-9768

Level 2: binding at a promoter supported by high-throughput data (12):
- mmu-mir-707
- mmu-mir-6948
- mmu-mir-6987
- mmu-mir-219b
- mmu-mir-709
- mmu-mir-301a
- mmu-mir-7073
- mmu-mir-7652
- mmu-mir-7b
- mmu-mir-7237
- mmu-mir-22
- mmu-mir-7069
